Organism: Rattus norvegicus
Source: Gene Ontology annotations
Aspect: biological process
Evidence codes: IEA electronic annotation; ISO sequence orthology

Genes annotated directly (3):
- Wnt1 (Wnt family member 1): involved in, ISO
- Wnt3a (Wnt family member 3A): involved in, IEA; ISO
- Wnt4 (Wnt family member 4): involved in, ISO

GO term: positive regulation of dermatome development
Any process that increases the rate, frequency, or extent of the progression of the dermatome over time, from its initial formation to the mature structure. The dermatome is the portion of a somite that will form skin.
Identifier: GO:0061184
Parent terms: is a positive regulation of embryonic development; is a regulation of dermatome development
Regulates: positively regulates dermatome development
